# PD243247

Organism: Homo sapiens
Source: Probes & Drugs

Targets (6):
- CHRM4 (cholinergic receptor muscarinic 4): cellular pActivity 6.26
- CYP2D6 (cytochrome P450 family 2 subfamily D member 6 (gene/pseudogene)): biochemical pActivity 4.62
- GHSR (growth hormone secretagogue receptor): biochemical pActivity 5.19
- HTR3A (5-hydroxytryptamine receptor 3A): cellular pActivity 5.82
- SLC6A3 (solute carrier family 6 member 3): cellular pActivity 6.82
- SLC6A4 (solute carrier family 6 member 4): cellular pActivity 6.28
